Gene set: NCIH526 LUNG
Species: Homo sapiens
Database: Enrichr library Cancer Cell Line Encyclopedia
Set type: genes highly expressed in a cancer cell line relative to other lines
Resource: https://portals.broadinstitute.org/ccle/home

Genes (311):
LILRB1, ELK1, LOC158696, HES2, LOC153469, DPYSL3, ZNF428, VMA22, CUX2, PIGS, SLC18A1, MTNR1A, CRYBA2, HNRNPUL2, PBXIP1, UBE2Q1, LOC643201, SYN1, UBL4A, TOR3A, MIR9-1HG, LOC100289255, COXFA4L2, ZNF713, MT3,
ENSA, LOC100147773, IGSF5, ACBD6, CSTF3, CCSER1, TP53AIP1, WNK2, ATP1A3, MTMR7, SLC35F4, NRG2, TNFSF8, SPIB, PLPPR1, DPYSL5, MAPK8IP1, REPS2, NAP1L4, KRT40, LHFPL5, IRX1, MEGF11, FXYD6, RSPO4,
HEPACAM2, AKT2, RFPL1S, CDH23, KCNJ4, TNFRSF25, GDI1, ART5, RGS13, LOC100505683, GDAP1L1, TMEM145, EN2, ESPN, MYCNOS, KDM4A, PDE2A, LOC100507064, AZGP1, NFYC, SLC17A8, NMNAT2, PROX1, AVIL, EMD,
HOXC4, ST6GALNAC3, PDZD4, SYT5, DDX1, ADARB2, DDX25, ASPA, NLK, NFRKB, GPR12, BRSK2, GRIK2, PDCL2, CNPY1, PP12719, HOXD3, EXOC3L1, LOC441869, PTPN18, DLGAP2, EN1, MUC6, GLRA2, POU2F3,
HPCA, VBP1, POU3F1, B3GAT1, ETV2, ACVR1B, MYCN, CACNA1B, RAC3, LOC100506798, SH2D6, CYRIA, PCDHB3, NME8, OLIG1, MAP7D2, FEV, PTPRT, B4GALNT4, APBB1, AZGP1P1, CHST4, FGF12, CLSTN2, ERI3,
ENHO, TMEM198, L3MBTL4, TENM4, DGKZ, POU2AF2, NBAS, RPS6KA6, ARMH4, FAT3, TMPRSS3, KLHDC7A, LENG1, KCNQ2, HS6ST3, FAM222A, ZNF775, CTNND2, HMX2, VIL1, EFNA3, LRAT, BMX, RIMBP2, PCP4L1,
ZBTB8B, MLXIP, PCP4, CNOT3, RUNDC3A, SYP, MEDAG, FAM3B, USF2, NEB, RBM38, RHBDL1, FOXN4, LOC440132, ASTN2, MAZ, TECTA, KCNQ1, HOXC12, RAB39A, SCGB2A1, DLL3, OVOL1, BARX1, KIF1A,
PAK3, CHRNB2, PYGO2, NT5DC2, CHDH, CORO2B, FBLL1, NXPH4, GRIK4, DCHS2, B3GAT1-DT, ZNF662, SCN3B, RNF26, NSG1, HS3ST4, KCNJ5-AS1, HRAS, HCN3, LRMDA, TMEM25, SPINDOC, NHLH2, LOC440173, CRYM,
TAMALIN, EPHA10, CLC, C15orf61, DSCAML1, LOC100294362, EIF1B, NKAIN1, STK38, LOC100506797, MTUS2, LOC254559, TNP2, SLC26A9, SCN4B, KRT2, ARHGEF4, IMP4, SRL, PLCB3, YBX2, SYT6, ANKRD13B, MT1G, ZNF385D,
IRAG2, LY6H, TMEM74B, ZFR2, REC8, KIT, RIC3, PSD2, CHRM4, TRPM5, SLC18A3, STAU2, ETV7, FAM124A, RASD2, GRK5, TFF3, CPB1, FAM171A2, SH3GL3, ASCL2, KMT2A, ACTL6B, TMEM132C, LOC100129662,
TRIM36, ANKDD1A, EPHB3, ARL5A, KBTBD6, CYP2E1, PRB4, GNG13, MYOZ3, SOX9-AS1, SC5D, LOC90499, JPH3, HOXA2, HOXC5, IGSF9B, FAM114A2, UBE2QL1, C2CD2L, HOXD1, KRT31, SGIP1, ITPRID1, CBFA2T2, MRO,
DRD2, LOC401022, NRGN, SMTNL2, FAM184B, DLG2, OMG, TAS1R1, MNX1, AMER2, IL17RB, MAPK8IP2, SGCG, IGSF21, KCNK7, ACADSB, CDKN1C, DIXDC1, CLRN3, CHN2, SEZ6, GFI1B, TMEM266, KCNQ4, NRXN2,
AFP, AK9, USP28, TP73, ZNF677, TFAP2E, CHRNA10, CASQ2, ARHGAP20, PEX5L, CACNA2D2
